# carotene catabolic process

Organism: Gallus gallus
Source: Gene Ontology annotations
Aspect: biological process
Evidence codes: IBA biological aspect of ancestor; IEA electronic annotation; ISS sequence or structural similarity

The chemical reactions and pathways resulting in the breakdown of carotenes, hydrocarbon carotenoids.

Genes annotated directly (2):
- BCO1 (beta-carotene oxygenase 1): involved in, ISS; IBA; IEA
- BCO2 (beta-carotene oxygenase 2): involved in, IBA; IEA

Identifier: GO:0016121
Synonyms: carotene breakdown; carotene catabolism; carotene degradation
Parent terms: is a carotene metabolic process; is a terpene catabolic process
